# PMC4427337-pone.0126762.s009.xlsx-S5 Table-S5 Table Genes Up- And Down-Regulated In DGEA With GSE17072 5 Controls

Organism: Homo sapiens
Source: Enrichr library Rummagene signatures
Set type: gene sets mined from supplementary tables of open-access papers
Resource: https://rummagene.com/

Labelled up (1525):
AADAC, AADAT, ABAT, ABCA7, ABCA8, ABCA9, ABCC1, ABLIM3, ABO, ACACA, ACAD8, ACADL, ACBD7, ACMSD, ACOT1, ACOT2, ACOX3, ACSL1, ACSM5, ACTL7B, ADAM12, ADAM33, ADAMDEC1, ADAMTS14, ADAMTS9,
ADCK1, ADCY9, ADD3, ADGRF3, ADGRG2, ADH1A, ADH1B, ADH1C, ADORA1, ADORA2B, ADORA3, AGAP3, AGFG1, AGL, AGPAT1, AGPAT2, AGR3, AGRN, AGTPBP1, AGTR1, AGTR2, AHNAK, AIMP1, AJUBA, AK1,
AK5, AKAP11, AKAP9, ALAD, ALDH1A2, ALDH1B1, ALDH1L1, ALDH3A2, ALG8, ALKBH6, AMELX, AMELY, AMPD2, AMPD3, ANGPT1, ANGPTL7, ANKEF1, ANKRD11, ANKRD33, ANKRD44, ANKS1B, ANKZF1, ANO1, AOX1, AP2M1,
APBA1, APCS, APH1B, APLP1, APOL1, APOL2, APOL3, APOL4, APTX, ARAF, ARFGAP3, ARHGAP11A, ARHGAP18, ARHGAP25, ARHGAP8, ARHGEF7, ARL10, ARL11, ARL13B, ARL4A, ARL5B, ARTN, ASB7, ASCC3, ATAT1,
ATE1, ATG14, ATG4C, ATG5, ATG9A, ATG9B, ATP11A, ATP11C, ATP1A2, ATP1B2, ATP5MG, ATP5MGL, ATR, AXL, B3GNT7, BACH1, BAG1, BANK1, BBS2, BBS5, BBS7, BCAS2, BCL11B, BCL2L11, BEST1,
BEX1, BEX2, BHMT2, BICD2, BIN3, BMF, BMP1, BOD1L1, BRCA2, BRD4, BRD7, BRIP1, BROX, BRWD3, BTBD7, BTBD8, BTD, BUB1, C1D, C1QBP, C1QTNF4, C1QTNF6, C4BPA, CA12, CA3,
CA4, CA6, CACNA2D1, CACNB1, CADM3, CALHM1, CALML4, CALN1, CAMK1D, CAMK1G, CAMK4, CAMTA2, CAPN1, CARD10, CARMIL2, CARNMT1, CASP1, CASP8, CASQ2, CASZ1, CAVIN2, CBFB, CBLN2, CBX2, CBX3,
CCDC12, CCDC150, CCDC178, CCDC18, CCDC43, CCDC51, CCDC7, CCDC82, CCDC87, CCL11, CCL13, CCL8, CCN2, CCNB1, CCNB1IP1, CCNE1, CCNG1, CCNG2, CCNL1, CCR4, CCSAP, CD14, CD164, CD180, CD300LG,
CD36, CDC14B, CDC14C, CDC25A, CDC25C, CDC37L1, CDC42BPA, CDC42BPG, CDCA3, CDCA7, CDH15, CDH2, CDH9, CDK11A, CDK11B, CDK5R1, CDKL5, CDKN1C, CDKN2A, CDO1, CDT1, CENPE, CENPH, CENPI, CENPM,
CENPO, CEP170, CEP19, CEP63, CERK, CERS4, CES1, CES1P1, CETN3, CFAP418, CGAS, CHAC2, CHAF1A, CHAT, CHCHD6, CHORDC1, CHRNA3, CHRNA5, CHST5, CHST6, CIC, CIDEA, CIDEC, CIT, CKAP2L,
CKAP4, CLCN3, CLCN5, CLDN18, CLDN19, CLDN6, CLDN8, CLEC12A, CLEC2D, CLEC3B, CLEC5A, CLMP, CLPTM1L, CLXN, CMKLR2, CMTM1, CMTM3, CMTM4, CMTM7, CNEP1R1, CNPY3, COBL, COL10A1, COL11A1, COL17A1,
COL23A1, COLEC12, COX19, COX4I2, CP, CPEB1, CPLX3, CPM, CPNE1, CPQ, CRCP, CREB3L1, CREM, CRHBP, CSF1, CSF2RB, CSNK2A1, CSNK2A3, CTLA4, CTPS1, CTR9, CUBN, CWC22, CWC27, CYBB,
CYLC2, CYLD, CYP26A1, CYP2S1, CYP39A1, CYTL1, DAND5, DBNDD2, DCLK1, DCLRE1A, DDHD1, DDI2, DDX11, DDX11L8, DDX12P, DDX3X, DDX59, DEFB1, DEFB119, DEFB131A, DEFB131B, DENND1A, DENND1B, DENND1C, DENND5B,
DEPDC1, DEPTOR, DES, DGAT2, DGKE, DGKH, DHFR, DHFR2, DHRS9, DHX38, DHX57, DICER1, DLGAP2, DLGAP4, DLK1, DLK2, DLX4, DMD, DMRT2, DNAAF4, DNAH6, DNAI2, DNAJB14, DNAJC12, DNAJC14,
DNAJC2, DNAJC4, DNASE1L3, DNTTIP2, DOK4, DONSON, DPH5, DPP7, DRAM1, DRC11, DRC8, DROSHA, DSC1, DSCAM, DSE, DST, DTWD1, DUSP10, DUSP14, DUSP19, DYNLRB1, DYRK1A, E2F6, E2F8, ECM2,
EDDM3A, EDDM3B, EDEM3, EDN3, EDNRB, EEF1E1, EFS, EGFL8, EGLN3, EGR2, EHD4, EIF1AD, EIF4G1, EIF5, ELK4, ELMO1, EME2, EMSY, ENAH, ENPEP, ENSA, ENTREP3, EOLA1, EOLA2, EPB41,
EPB41L1, EPCAM, EPN2, EPS8L1, ERBB3, ERBB4, ERCC6L, ERCC8, ERGIC1, ESF1, ESM1, ESR1, EXO1, EXO5, EXOSC9, EYA3, EZH2, F2RL2, F8, FABP4, FABP6, FAIM, FAM110D, FAM111A, FAM217B,
FAM8A1, FANCB, FANCC, FANCD2, FANCI, FANCL, FARP1, FAT2, FBXL14, FBXL3, FBXO22, FBXO3, FBXO8, FCER1A, FCGR3A, FCGR3B, FEZ1, FGA, FGD2, FGF2, FGF23, FGF5, FHL1, FHL2, FIP1L1,
FKBP9, FMNL3, FN1, FNIP1, FOSL2, FOXM1, FRMD8, FRMD8P1, FRS2, FRYL, FSD1L, FTCD, FXYD1, FYCO1, GAB1, GABARAP, GABPB2, GAN, GAREM1, GARIN1B, GAST, GBP5, GCC2, GCLC, GCNT1,
GDF10, GEN1, GFAP, GFOD1, GFRA4, GGH, GGNBP2, GGT1, GGT2P, GGT3P, GGTLC1, GGTLC2, GGTLC3, GK2, GLE1, GLIS2, GLRB, GLYAT, GNAO1, GNPTAB, GPALPP1, GPAM, GPC3, GPD1, GPER1,
GPIHBP1, GPR119, GPR141, GPR173, GPR174, GPR52, GPRC5C, GPRIN1, GPX2, GRB2, GRHL1, GRIN1, GRIN3A, GRIPAP1, GRK3, GRK5, GSC, GSG1L, GSPT1, GSTM1, GSTM5, GTF2A1, GTF2H2, GTF2H2C, GTF2H2C_2,
GTF2IRD2, GTF2IRD2B, GTPBP3, H1-4, H1-5, H2AC12, H2AC4, H2AC7, H2AC8, H2BC13, H2BC5, H3C13, H3C14, H3C15, H3C2, H6PD, HAUS6, HBG1, HBG2, HBP1, HCAR2, HCAR3, HCCS, HEPACAM2, HERC4,
HFE, HIGD1B, HIPK1, HMG20B, HMGB1, HMGCS2, HMGN3, HMMR, HNRNPH1, HNRNPH3, HOXA2, HOXA9, HOXB6, HOXD12, HPCAL1, HPDL, HRC, HSD11B1, HSD17B13, HSPA13, HSPB7, HTRA3, HUS1, HYPK, IARS1,
ICE2, IFNA1, IFNA10, IFNA13, IFNA14, IFNA16, IFNA17, IFNA2, IFNA21, IFNA4, IFNA5, IFNA6, IFNA7, IFNA8, IGLL1, IGLL5, IK, IKBKB, IL11RA, IL24, IL2RA, IL2RG, IL33, ILKAP, ING3,
INSYN2A, INTS13, INTS8, IRF2, IRGQ, IRS2, IRX4, ITFG2, ITGA3, ITGA6, ITGA7, ITGAX, ITGB6, ITIH5, ITPKC, JAK3, JKAMP, KANK1, KANK2, KBTBD4, KCNA3, KCNC3, KCNH6, KCNJ16, KCNK10,
KCNS3, KDM1B, KEAP1, KIAA1143, KIF18B, KIF1A, KIF21B, KIF23, KIF6, KIN, KIR2DL1, KIR2DL2, KIR2DL3, KIR2DL4, KIR2DL5A, KIR2DL5B, KIR2DP1, KIR2DS1, KIR2DS2, KIR2DS3, KIR2DS4, KIR2DS5, KIR3DL1, KIR3DL2, KIR3DL3,
KIR3DP1, KIR3DS1, KITLG, KLC4, KLF4, KLF5, KLF9, KLHDC7B, KLHL12, KLHL5, KLK1, KMT2C, KNL1, KY, KYAT3, LAD1, LAMA3, LAMC1, LARGE1, LATS1, LCN6, LCOR, LCORL, LCTL, LDB3,
LEP, LGALS12, LGMN, LIG3, LILRA1, LILRA2, LILRA3, LILRA4, LILRA6, LILRB1, LILRB2, LILRB5, LIMS1, LIPE, LMO2, LMOD3, LNX1, LPIN2, LPL, LRIF1, LRP8, LRRC37A, LRRC37A2, LRRC37A3, LRRC37B,
LRRC47, LRRCC1, LRRFIP1, LRRFIP2, LRRN3, LRSAM1, LSM12, LSR, LTBP1, LTBP3, LTC4S, LURAP1L, LY6D, LY6G5B, LY75, LY75-CD302, LYSMD3, LYST, LYZ, LYZL6, MACF1, MAD2L1, MAD2L1BP, MAGEH1, MAGEL2,
MALT1, MAMDC2, MAML1, MANBAL, MAP2, MAP2K3, MAP2K7, MAP4, MAP4K4, MAP4K5, MAPK8IP1, MAPK8IP2, MAPK9, MAPKAP1, MAPT, MARCHF1, MARCHF8, MARCHF9, MARVELD2, MBD2, MBNL2, MBNL3, MBOAT2, MCL1, MCMDC2,
MDFIC, MDM2, MDP1, ME3, MED21, MED30, MED7, MEDAG, MEFV, MEGF9, MEOX1, MEP1A, MESD, MEST, METTL16, METTL21A, METTL25, METTL4, MFAP3L, MFN1, MGAT3, MGAT4B, MINDY1, MIOX, MIS12,
MKI67, MKS1, MLXIP, MLXIPL, MMEL1, MMGT1, MMP1, MMP12, MMP13, MMP14, MMP16, MMP23B, MNMIP1, MOCS2, MORF4L1, MOXD1, MPHOSPH10, MRAP, MRAP2, MRGPRF, MRNIP, MRPL30, MRPL44, MRPL55, MSH2,
MSMO1, MT1X, MT2A, MTCL2, MTFMT, MTFR2, MTHFD2, MTIF2, MTOR, MTUS1, MUC21, MUSK, MVB12B, MXD3, MYBPC1, MYBPC2, MYH4, MYLK, MYNN, MYO19, MYOM2, MYRIP, NAGK, NANP, NAPEPLD,
NAV1, NBR1, NCAPG, NCAPH2, NCKAP1L, NDUFA11, NDUFA5, NDUFAF1, NDUFS4, NDUFV3, NECAB3, NECTIN1, NEDD1, NEK10, NEK2, NEK9, NF2, NFATC2, NFATC2IP, NHEJ1, NHLRC1, NHLRC3, NIBAN1, NIPBL, NIT1,
NKAIN3, NME1-NME2, NME2, NME2P1, NMNAT2, NMNAT3, NMT2, NNAT, NNT, NOP56, NOTCH2, NPSR1, NPTN, NR3C2, NR4A3, NRIP2, NRP2, NSD3, NSG1, NSL1, NT5DC1, NTN4, NUDT21, NUDT4, NUF2,
NUP155, NUP50, NUP54, NVL, NXNL1, NXPH3, OAS2, ODAD1, ODF2L, OGA, OGFOD1, OIP5, OMA1, OPA3, OPCML, OR11L1, ORC5, ORC6, OTUD4, P2RY6, P4HA1, PACC1, PAK1IP1, PAN3, PANK1,
PARVA, PAX7, PBRM1, PCBP4, PCDH18, PCDH19, PCDHB10, PCDHB9, PCDHGA6, PCDHGA7, PCDHGB1, PCDHGB2, PCDHGB5, PCDHGB8P, PCF11, PCK1, PCNX4, PCSK6, PDE10A, PDE2A, PDE4DIP, PDE7A, PDE8A, PDF, PDK4,
PDLIM1, PDPK1, PDPK2P, PDPN, PEDS1, PEDS1-UBE2V1, PEG10, PEG3, PENK, PER3, PEX13, PFKFB2, PGM5, PHACTR4, PHF12, PHF14, PHF20, PHF20L1, PHF6, PHF8, PHTF2, PHYHD1, PI15, PI16, PI4KA,
PIGA, PIGR, PIGW, PIK3CA, PIKFYVE, PILRB, PIP, PKD1L2, PKHD1, PKP1, PLAC9, PLEC, PLEKHJ1, PLIN1, PMP22, PNRC2, POFUT1, POGZ, POLI, POLK, POLR2C, POLRMT, POM121, POM121B, POM121C,
POT1, POU4F1, PPARA, PPARD, PPFIA4, PPHLN1, PPIB, PPID, PPIG, PPIL2, PPIL3, PPIP5K1, PPM1B, PPP1CB, PPP1R12A, PPP1R15B, PPP1R1A, PPP1R3B, PPP1R9B, PPP2R3A, PPP2R5D, PPP4R2, PPP4R3B, PRDM15, PRDM2,
PRDM7, PRDM9, PRDX2, PRELID1, PREP, PRKCE, PRKDC, PRPF19, PRR14, PRSS27, PRTG, PSD2, PSD3, PSIP1, PSMC6, PSORS1C2, PSPH, PTER, PTGDS, PTGER3, PTGR2, PTN, PTPN11, PTPN18, PTPN2,
PTPRA, PTPRC, PURG, PUS3, PXN, PYCARD, QDPR, QKI, QRICH1, RAB23, RAB27A, RAB6A, RAB6C, RAB6D, RAC3, RAD1, RAD51C, RAD52, RAD54L, RAMP3, RANBP10, RANBP2, RAPH1, RARA, RARB,
RARRES1, RASA1, RASA4, RASA4B, RASAL2, RASGRP4, RASSF5, RBBP4, RBBP6, RBFOX1, RBFOX2, RBM10, RBM3, RBM39, RBMS1, RBP4, RCAN1, RCHY1, RCOR1, RECQL, REEP6, REPS2, RERE, RFFL, RFTN2,
RFX2, RFX3, RGMB, RGS12, RGS22, RHBDF2, RHOBTB3, RHOF, RIPK4, RMI1, RNASE10, RNASEH2B, RNF128, RNF148, RNF168, RNF19A, RNF215, RNF5, RNF6, RO60, ROBO1, RORC, RPL35A, RPP25L, RPS27L,
RREB1, RRM2, RRM2B, RSPO2, RTKN2, RTN2, RUFY2, RUMY1, RUMY2, RUMY3, RUMY4, RUNX1, RUNX2, RUNX3, RUSC1, RWDD4, SAA1, SAA2, SAA4, SACK1D, SALL3, SAMD11, SAMD3, SAMHD1, SAMSN1,
SBSN, SCARA5, SCGB2A1, SCGB2A2, SCGB3A1, SCN2B, SCN3A, SCN4B, SCRIB, SCRN2, SCUBE3, SCYL3, SDC3, SDF4, SEC24B, SEC24C, SEC31B, SELENON, SELENOP, SEMA3E, SEMA5A, SERINC3, SERPINA5, SERPINB9, SETD3,
SETD6, SEZ6L, SF1, SF3B1, SFI1, SGCB, SGO1, SGSH, SH2B3, SHANK2, SHCBP1, SHROOM4, SIM2, SKIL, SLA, SLA2, SLAMF6, SLC13A3, SLC16A1, SLC23A2, SLC25A16, SLC25A25, SLC25A32, SLC25A37, SLC26A11,
SLC26A3, SLC26A9, SLC29A3, SLC30A4, SLC30A5, SLC30A6, SLC31A2, SLC35A2, SLC38A10, SLC39A10, SLC39A11, SLC6A13, SLC7A11, SLC7A2, SLC7A3, SLC7A8, SLC8A1, SLC9A4, SLC9A6, SLFN11, SLFN13, SLTM, SLX1A, SLX1B, SMAD5,
SMARCA2, SMC3, SMC4, SMCR8, SMYD1, SNCA, SNX14, SNX16, SNX20, SNX7, SOCS2, SOCS5, SORBS1, SORL1, SOX6, SP140, SP140L, SPAG16, SPAM1, SPAST, SPC25, SPHK1, SPO11, SPRY1, SPRY4,
SPSB2, SQOR, SRARP, SRC, SRGAP2, SRGAP3, SRI, SRPK2, SRPRB, SSB, SSH3, ST6GAL2, ST8SIA1, STAMBP, STEAP3, STK17B, STMN1, STOX1, STRADA, STX7, STYK1, STYX, SUCNR1, SUCO, SULT1A1,
SULT1A2, SULT1A3, SULT1A4, SULT6B1, SUMO1, SUN3, SUSD3, SVEP1, SYN2, SYNGAP1, SYNJ1, SYT7, SYTL2, SZT2, TAB3, TAC3, TACC3, TAF11, TAF1D, TAF5L, TAFA3, TAS2R19, TAS2R20, TAS2R30, TAS2R31,
TAS2R33, TAS2R36, TAS2R38, TAS2R43, TAS2R45, TAS2R46, TAS2R50, TASL, TAT, TAX1BP3, TBPL2, TBX1, TCIRG1, TCOF1, TCTA, TDO2, TDP2, TDRD7, TEAD4, TEF, TEK, TEP1, TERF1, TESC, TEX10,
TEX11, TEX264, TEX30, TFDP2, TFF1, TFF3, TFR2, TGFBR2, TGFBR3, TGM2, THAP7, TIA1, TIMP4, TINF2, TIPARP, TLNRD1, TM7SF2, TMA16, TMEM129, TMEM171, TMEM201, TMEM204, TMEM207, TMEM38B, TMEM43,
TMEM68, TMOD2, TMPO, TMSB4X, TNFRSF10A, TNFRSF10B, TNFRSF10C, TNFRSF10D, TNIP3, TNKS, TNMD, TNNT3, TNRC6B, TOP1, TP53BP2, TP63, TPM2, TPM3, TPPP3, TPRKB, TPST1, TRAPPC10, TRAPPC12, TRAPPC6B, TRARG1,
TRERF1, TRIM13, TRIM14, TRIM24, TRIM27, TRIM43, TRIM43B, TRIM44, TRIM49, TRIM49B, TRIM49C, TRIM49D1, TRIM49D2, TRIM51, TRIM51G, TRIM59, TRIM60, TRIM64, TRIM64B, TRIM64C, TRIM68, TRIM77, TRMT11, TRMT2B, TRMT5,
TRNP1, TRNT1, TRPM8, TSC2, TSC22D3, TSN, TSPAN15, TSPAN7, TSPAN8, TSPYL2, TTC21B, TTC22, TTC3, TTC9C, TTLL3, TUB, TUBA3C, TUBA3D, TUBB3, TUBB4B, TUBG1, TUSC3, TXNL1, TYSND1, TYW5,
UBA5, UBE2G2, UBE2K, UBR3, UBXN10, UHRF1, UNKL, USF1, USHBP1, USP2, USP20, USP21, USP26, USP28, USP6NL, UTP18, UTP23, UTS2, VAPA, VARS1, VCL, VCP, VEGFA, VEGFD, VEZT,
VGLL3, VILL, VLDLR, VPS13B, VPS13D, VPS26A, VPS33A, WASF1, WASHC2A, WASHC2C, WBP4, WDHD1, WDR38, WDR7, WDR74, WDR77, WDR86, WLS, WNK1, WWC1, WWP2, XKR6, XPO6, XPO7, XRCC4,
XYLT1, YOD1, YTHDC1, ZBTB16, ZBTB18, ZBTB2, ZBTB37, ZBTB4, ZBTB7A, ZC3H11A, ZC3H11B, ZC3H14, ZC3H18, ZC3HAV1L, ZCCHC10, ZCCHC2, ZCCHC24, ZDHHC20, ZDHHC21, ZDHHC9, ZFAND3, ZFP36, ZFP41, ZFP42, ZGRF1,
ZMAT1, ZMAT3, ZMAT5, ZMYM3, ZMYM6, ZMYND11, ZNF117, ZNF12, ZNF235, ZNF266, ZNF268, ZNF275, ZNF3, ZNF367, ZNF382, ZNF384, ZNF385B, ZNF483, ZNF484, ZNF490, ZNF561, ZNF562, ZNF595, ZNF670, ZNF708,
ZNF710, ZNF716, ZNF718, ZNF726, ZNF728, ZNF732, ZNF780A, ZNF780B, ZNF800, ZNF831, ZNF880, ZNF90, ZNFX1, ZNG1A, ZNG1B, ZNG1C, ZNG1E, ZNG1F, ZNHIT3, ZNRF2, ZRANB3, ZSCAN18, ZWILCH, ZWINT, ZYG11A

Study: PMC4427337, GSE17072
